# cellular response to oxygen-containing compound (GO:1901701)

Organism: Caenorhabditis elegans
Source: WormEnrichr library Coexpression Predicted GO Biological Process 2018
Set type: genes predicted for the term from their co-expression with genes already linked to it

Genes (200):
eat-4, F10E7.9, grk-2, rab-3, cal-2, egl-21, unc-104, snt-1, nca-2, unc-77, lite-1, flp-11, snet-1, tyra-3, cat-1, mapk-15, glc-3, mec-1, flp-7, egl-2, capa-1, lgc-50, npr-16, flp-21, nlp-14,
cho-1, nlp-7, nac-3, acy-2, kcc-2, gpa-2, dop-5, unc-14, jnk-1, unc-7, cha-1, tbc-16, twk-17, egl-47, egl-8, flp-8, rbf-1, irk-3, cmk-1, gpa-7, sad-1, gbb-2, dgk-1, lgc-38, cpna-5,
kcnl-2, sulp-1, snt-4, dop-3, unc-41, unc-9, flp-22, gcy-15, mod-1, daf-5, egl-36, egl-10, lgc-39, npr-28, tag-180, unc-25, aex-3, aex-6, lron-14, unc-79, flp-1, camt-1, unc-17, flp-3, ckr-2,
slo-2, saeg-1, lgc-46, dat-1, snt-3, trp-2, sng-1, snt-7, lgc-30, tom-1, nhr-6, amt-3, ceh-18, lin-14, flp-20, unc-43, pde-1, gar-1, pdfr-1, twk-7, cab-1, gnrr-4, olrn-1, sta-1, gpa-3,
kin-1, glr-3, madd-4, ubc-17, odr-3, plc-1, gpa-14, ubc-21, klu-2, tmc-1, unc-18, marc-5, odr-10, flp-13, ckk-1, dop-2, npr-4, tpa-1, unc-10, pde-4, flp-9, clip-1, lgc-57, twk-43, egl-3,
mgl-3, ida-1, kvs-1, flp-12, syd-1, ceh-24, npr-18, glc-4, unc-36, cpna-4, flp-18, dop-1, qui-1, nlp-1, rimb-1, gbb-1, sbt-1, unc-13, lgc-56, tbc-8, dyn-1, gar-3, ptl-1, tax-6, twk-29,
flp-17, sol-1, mgl-2, cwp-5, scd-2, mec-9, unc-64, rga-6, klu-1, aat-5, snt-5, unc-103, snn-1, bug-1, nmr-1, npr-27, glr-5, trp-1, ccb-1, daf-37, unc-2, ceh-23, cdka-1, trk-1, unc-80,
mec-18, mec-4, rab-37, pde-3, daf-38, npr-3, gpcp-1, acr-19, twnk-1, lgc-41, unc-47, che-12, K09E9.4, abts-3, unc-58, F54C9.7, tyra-2, ser-2, M03C11.1, gar-2, lgc-58, F21D12.3, ncx-4, cal-4, avr-14
